Organism: Xenopus tropicalis
Source: Alliance of Genome Resources disease annotations
Evidence codes: IEA electronic annotation

Associated genes (5):
- ak1 (adenylate kinase 1): implicated via orthology, IEA based on AK1 (Hsa)
- gpi (glucose-6-phosphate isomerase): implicated via orthology, IEA based on GPI (Hsa), Gpi1 (Mmu)
- pklr (pyruvate kinase L/R): implicated via orthology, IEA based on PKLR (Hsa)
- g6pd (glucose-6-phosphate dehydrogenase): implicated via orthology, IEA based on G6PD (Hsa), ZWF1 (Sce)
- hk1 (hexokinase 1): implicated via orthology, IEA based on HK1 (Hsa)

Further genes annotated to more specific terms (12):
hbe1.2, gss, nt5c3a, hbe1, tpi1, gclc, XB5745823, gsr, gata1, hba1, LOC101735171, hbg2

Disease: congenital nonspherocytic hemolytic anemia
Any one of a group of congenital hemolytic anemias in which there is no abnormal hemoglobin or spherocytosis and in which there is a defect of glycolysis in the erythrocyte. Common causes include deficiencies in GLUCOSE-6-PHOSPHATE ISOMERASE; PYRUVATE KINASE; and GLUCOSE-6-PHOSPHATE DEHYDROGENASE.
Identifier: DOID:2861
Synonyms: chronic nonspherocytic hemolytic anemia; CNSHA; congenital nonspherocytic hemolytic anaemia; hereditary nonspherocytic hemolytic anaemia; hereditary nonspherocytic hemolytic anemia; HNSHA
Parent terms: is a congenital hemolytic anemia
Child terms with annotated genes: triosephosphate isomerase deficiency (1); congenital nonspherocytic hemolytic anemia 1 (1); congenital nonspherocytic hemolytic anemia 3 (1); congenital nonspherocytic hemolytic anemia 4 (1); congenital nonspherocytic hemolytic anemia 5 (1); congenital nonspherocytic hemolytic anemia 8 (1); congenital nonspherocytic hemolytic anemia 9 (1); congenital nonspherocytic hemolytic anemia 10 (1); congenital nonspherocytic hemolytic anemia 2 (1); Heinz body anemia (7); congenital nonspherocytic hemolytic anemia 7 (1); congenital nonspherocytic hemolytic anemia 6 (1); favism (1)
